regulation of GTPase activity
Homo sapiens, miEAA, miRPathDB GO Biological process mature

microRNAs (10):
- hsa-miR-208b-3p
- hsa-miR-214-3p
- hsa-miR-663a
- hsa-miR-6785-3p
- hsa-miR-203a-3p
- hsa-miR-21-5p
- hsa-miR-126-3p
- hsa-miR-3692-3p
- hsa-miR-1908-5p
- hsa-miR-206
